Gene list: cis-trans isomerase activity
Species: Homo sapiens
Database: Harmonizome dataset GO Molecular Function Annotations 2015
Description: Catalysis of a reaction that interconverts cis and trans isomers. Atoms or groups are termed cis or trans to one another when they lie respectively on the same or on opposite sides of a reference plane identifiable as common among stereoisomers. (Gene Ontology, GO_0016859)
Link: http://amigo.geneontology.org/amigo/term/GO:0016859
Set type: molecular function

Genes (39):
- PPWD1 (peptidylprolyl isomerase domain and WD repeat containing 1)
- PPIG (peptidylprolyl isomerase G)
- PPIH (peptidylprolyl isomerase H)
- PIN1 (peptidylprolyl cis/trans isomerase, NIMA-interacting 1)
- PPIC (peptidylprolyl isomerase C)
- FKBP1A (FKBP prolyl isomerase 1A)
- PPIE (peptidylprolyl isomerase E)
- PPIA (peptidylprolyl isomerase A)
- PPIL6 (peptidylprolyl isomerase like 6)
- FKBP7 (FKBP prolyl isomerase 7)
- PPID (peptidylprolyl isomerase D)
- GSTZ1 (glutathione S-transferase zeta 1)
- RANBP2 (RAN binding protein 2)
- FKBP3 (FKBP prolyl isomerase 3)
- FKBP8 (FKBP prolyl isomerase 8)
- FKBP6 (FKBP prolyl isomerase family member 6 (inactive))
- FKBP14 (FKBP prolyl isomerase 14)
- FKBP5 (FKBP prolyl isomerase 5)
- PPIB (peptidylprolyl isomerase B)
- FKBP10 (FKBP prolyl isomerase 10)
- PPIL2 (peptidylprolyl isomerase like 2)
- PPIAL4D (peptidylprolyl isomerase A like 4D)
- PPIF (peptidylprolyl isomerase F)
- FKBP11 (FKBP prolyl isomerase 11)
- PIN4 (peptidylprolyl cis/trans isomerase, NIMA-interacting 4)
- FKBP2 (FKBP prolyl isomerase 2)
- TTC9B (tetratricopeptide repeat domain 9B)
- PTPA (protein phosphatase 2 phosphatase activator)
- NKTR (natural killer cell triggering receptor)
- PPIL1 (peptidylprolyl isomerase like 1)
- CWC27 (CWC27 spliceosome associated cyclophilin)
- RPE65 (retinoid isomerohydrolase RPE65)
- PPIAL4A (peptidylprolyl isomerase A like 4A)
- FKBP1B (FKBP prolyl isomerase 1B)
- FKBP4 (FKBP prolyl isomerase 4)
- PPIL4 (peptidylprolyl isomerase like 4)
- FKBP9 (FKBP prolyl isomerase 9)
- FKBPL (FKBP prolyl isomerase like)
- PPIL3 (peptidylprolyl isomerase like 3)
